Organism: Homo sapiens
Source: Enrichr library UK Biobank GWAS v1
Set type: genes mapped to variants associated with a trait
Resource: https://www.ukbiobank.ac.uk/tag/gwas/

Genes (976):
AAK1 ABCA9 ABCB7 ABHD15 ABHD17C ACAN ACSM3 ACVR2B ADA2 ADAMTS10 ADAMTS14 ADAMTS16 ADAMTS17 ADAMTS19 ADARB2 ADCY9 ADGRG6 ADGRL2 ADRB1 AEBP2 AFF3 AGBL1 AGBL4 AGTPBP1 AK5
AKAP7 AKR1B1 AKR1C1 AKR1C2 ALKAL2 ALS2CL AMPD3 ANAPC10 ANAPC4 ANGPTL1 ANGPTL7 ANKMY1 ANKRD11 ANKRD31 ANKRD50 ANKRD6 ANO1 ANO3 ANO4 AOPEP AP1S1 AP3B1 APOBEC3G ARHGAP21 ARHGAP26
ARHGEF26 ARID1B ARID3B ARID5B ARL15 ARRDC5 ASCC3 ASGR2 ASIP ASNS ASS1 ASXL1 ASXL2 ASXL3 ATAD5 ATP11A ATP2B1 ATP2C1 ATRX AUTS2 AXIN2 BABAM2 BAIAP2 BAK1 BANK1
BCKDHB BCL11A BCL11B BCL2L11 BCL6 BDNF BHLHE22 BICD2 BLK BLNK BMP2 BMP6 BNC2 BOK BORCS7 BPI BPIFA2 BPNT2 BPTF BRINP3 BRWD3 C12orf42 C12orf75 C14orf39 C17orf67
C17orf78 C19orf73 C7orf25 CABLES1 CACNA1D CACNA1S CACNA2D2 CACNB2 CACNB3 CACUL1 CADM2 CADPS2 CALCR CALN1 CAMK2N2 CAMKMT CAMTA1 CAND1 CAPRIN2 CARMIL1 CARMIL3 CASK CASZ1 CATSPERE CBLN4
CBX8 CCDC102B CCDC54 CCDC66 CCDC91 CCN3 CCND1 CCND2 CCND3 CCNE1 CCR9 CD164 CD34 CD46 CD79B CDC16 CDC25A CDC42EP3 CDH18 CDH20 CDH5 CDH9 CDK2 CDK20 CDK2AP1
CDK6 CDKN2A CDKN3 CDR2L CELF4 CENPA CENPC CENPW CEP120 CEP128 CFAP299 CFAP61 CGGBP1 CHCHD7 CHD2 CHFR CHIC1 CHRDL1 CHRNA1 CHST10 CHURC1-FNTB CIAO3 CIMIP6 CIT CITED2
CLASP2 CLCA2 CLTC CLXN CMIP CMPK2 CNBD2 CNGB3 CNOT4 CNTNAP5 COL14A1 COL22A1 COL24A1 COL6A1 COLGALT2 COP1 COX6A1 COX7A2L CPNE4 CPS1 CREB1 CREB5 CREG2 CRIP1 CRTAC1
CRTC1 CSF2 CSGALNACT1 CSHL1 CSMD1 CSTF2T CTCF CTNNAL1 CUL3 CWH43 CXCL8 CXorf66 CXXC5 CYBRD1 CYSLTR1 CYTH1 DAB2 DACH2 DAP3 DAPK1 DAW1 DCAF8L2 DCDC2C DCST2 DCUN1D4
DDC DDIT4L DDX6 DELEC1 DGKH DGKI DICER1 DIDO1 DIO3 DIPK2B DIRC3 DIS3L2 DISC1 DLEU1 DLEU7 DLG5 DLK1 DMD DMP1 DNA2 DNAH14 DNAJB4 DNAJC1 DNM3 DNMT3A
DOCK5 DOCK9 DOK7 DOT1L DPF3 DPH6 DPPA2 DTL DYM DYSF E2F1 E2F3 E2F7 ECE1 EDEM1 EDNRB EFEMP1 EFNA5 ELAVL2 ELAVL4 ELF4 ELL ELL3 EMC3 EOMES
EP400P1 EPAS1 EPB41L4B EPC2 EPS8 ERBB4 ERC2 ERCC4 ERI1 ESR1 ETAA1 ETS2 ETV6 EVA1C EXOC4 EXOSC5 EXOSC9 FAF1 FAIM2 FAM133A FAM13C FAM220A FAM227B FAM9A FAM9B
FANCL FARP1 FAT1 FAT4 FBLN1 FBLN2 FBN1 FBXO27 FBXO4 FBXW11 FBXW2 FBXW8 FGD5 FGF1 FGF12 FGF16 FGF18 FHAD1 FHIT FIG4 FILIP1 FIP1L1 FMN1 FNDC3B FNIP1
FOXF1 FOXN3 FOXO3 FRMD5 FTO FUBP1 GAB2 GABBR2 GABRB2 GAK GALR1 GBE1 GCKR GDF5 GFPT2 GFRA3 GHR GIGYF2 GINS1 GIPR GJC3 GMDS GNA12 GNAT2 GNGT1
GNPDA2 GNRH1 GPATCH2 GPC1 GPC3 GPC6 GPR139 GPR19 GPR26 GRB10 GRIA3 GRID1 GRID2 GRM4 GRP GSDMC GTF3A GTPBP2 GYPA H2AP H2BC6 HACE1 HCAR2 HCRTR2 HDAC9
HDHD5 HEXIM1 HEY2 HINT1 HLA-A HLA-DOB HLA-DQA1 HMCES HMGA1 HMGA2 HNF4G HOXD12 HPCAL1 HPSE2 HS6ST3 HSBP1 HSD17B12 HSPA5 HSPD1 HUWE1 ID4 IDUA IFI44L IGF1 IGF1R
IGF2 IGF2BP1 IGF2BP2 IGF2BP3 IGFBP4 IGFBP7 IL11 IL13RA1 IL4R ILF3 ILRUN INPP5D INS-IGF2 INSR INTU INVS IPO9 IQCJ-SCHIP1 IRS1 ISCA1 IST1 ITGA1 ITGB8 ITIH4 ITM2A
ITPK1 IWS1 JAML JAZF1 KANSL1 KCNA4 KCNB2 KCNE4 KCNH2 KCNH5 KCNIP4 KCNJ15 KCNJ2 KCNJ3 KCNK1 KCNN2 KCNQ1 KCNQ3 KCNQ5 KCNU1 KCNV1 KCTD15 KCTD18 KDM2A KIAA1614
KIAA1671 KIF21B KIF2B KLF7 KLHL25 KLHL29 KLRG1 KNTC1 KRTAP4-16 KRTAP4-9 L3MBTL3 LAMA3 LAMC1 LCORL LHX5 LILRB5 LINC02875 LINC02877 LINC02911 LINC02912 LINC03042 LINGO2 LMF1 LMO1 LMO3
LMO4 LMO7 LMOD1 LPXN LRATD2 LRFN2 LRP1B LRP2 LRRC43 LRRC53 LRRIQ3 LTBP1 LUZP1 LY86 LYRM9 MACC1 MACF1 MACROH2A1 MAF MAGEE1 MAN1A1 MAP2K5 MAP2K7 MAP4K5 MAP7D1
MAPRE3 MARK3 MAT2A MBD3L1 MBNL1 MC4R MCL1 MCPH1 MED13L MEF2C MEIS1 MEPE METTL15 METTL21A MGA MGAT4C MGMT MKX MLIP MLLT10 MLXIP MLXIPL MMP14 MN1 MOV10L1
MPHOSPH6 MPPED1 MPPED2 MPZL1 MROH8 MSRA MSRB3 MST1R MSTO1 MSX1 MTM1 MTMR3 MTOR MTRNR2L7 MUC22 MVK MYCN MYL2 MYT1L NAMPTP1 NAV1 NBEA NCAM2 NCKAP1 NCMAP
NCOA6 NCOR2 NDRG3 NDUFAF5 NECTIN2 NEDD1 NEGR1 NEK10 NEK6 NEXMIF NF1 NFATC4 NFIC NFIL3 NIN NIPBL NIPSNAP2 NKAIN2 NMNAT2 NOC3L NOSTRIN NOTCH4 NPIPB8 NPR3 NPTX1
NR2F1 NREP NRIP1 NRXN3 NTAN1 NTNG1 NUCKS1 NUCLEOLIN NUDT6 NUP160 NUPR1 ODF2L OFCC1 OLFM4 OPRM1 OR12D2 OR8B12 OTOL1 OXCT1 P2RY10 P4HA2 PA2G4 PABPC4L PABPN1 PACRG
PACS1 PAH PAK6 PAM PAPPA PAPPA2 PARD3B PARK7 PATJ PAX1 PBDC1 PCBP1 PCDH11X PCDH17 PCDH18 PCDH7 PCDH9 PCGF6 PCSK1 PCTP PDE11A PDE1A PDE3A PDE4B PDIA4
PDIK1L PDZRN4 PELI3 PEX2 PFKM PGP PGR PHC2 PHC3 PHKA1 PIEZO1 PIK3R1 PINX1 PIP4K2A PIP4K2B PITPNM2 PITX1 PJA1 PKD1 PKHD1 PKIA PLAG1 PLCL1 PLCXD3 PLEC
PLEKHA1 PLEKHG4 PLPP3 PLXNA2 PMF1-BGLAP PMFBP1 PNKD PNPLA1 POC5 POLG PORCN POU3F4 POU5F1B PPA2 PPARD PPL PPP1CB PPP2R3C PPP2R5C PPP3R1 PPP6R3 PRDX1 PRIM1 PRKCI PRKD1
PRKG1 PRKG2 PRORP PRR20A PRRC2A PRRT1 PRSS16 PRTFDC1 PRTG PSD4 PSMD2 PSMD7 PSME3IP1 PTBP2 PTCH1 PTCHD1 PTEN PTN PTOV1 PTP4A2 PTPN1 PTPN11 PTPN13 PTPN14 PTPRD
PTPRE PTX4 QKI RAB28 RAB3GAP2 RABEP1 RABGAP1L RAD51B RAD52 RAD54L2 RAET1E RALGPS1 RALYL RAPGEF2 RARB RASGEF1B RASGRF1 RASL11A RASSF8 RAVER2 RBFOX1 RBM26 RCBTB1 REEP5 RELN
REST RGS18 RGS6 RILPL2 RLF RNF114 RNF144B RNF169 RNF220 RPL10L RPL6 RPN2 RPP21 RPS6KA5 RPS6KA6 RPTOR RRAS2 RRH RRN3 RTN4RL1 RXRA RYBP RYR2 S100PBP SALL1
SAMD10 SART1 SATB2 SBF2 SBK2 SCAND1 SCGN SCMH1 SCN4A SCRIB SEC16B SEC23A SEC61B SELENOP SEMA3F SERPINA11 SETBP1 SETDB1 SF3A3 SFTPA2 SFXN2 SH2B3 SH3BGRL SH3GL1 SH3GL3
SH3RF3 SHROOM4 SIX1 SKAP1 SKI SKP2 SLA2 SLAMF9 SLBP SLC16A2 SLC1A4 SLC22A2 SLC22A23 SLC22A3 SLC22A4 SLC24A3 SLC25A16 SLC28A3 SLC2A2 SLC30A10 SLC35D2 SLC35E2A SLC38A1 SLC38A2 SLC38A9
SLC39A11 SLC44A2 SLC6A4 SLC7A1 SLCO1A2 SLF2 SLIT3 SMAD6 SMC2 SMCO3 SMOC1 SMPD3 SNU13 SNX13 SNX16 SNX29 SOCS2 SOX5 SP3 SPAG17 SPAG6 SPATA18 SPATS2L SPC25 SPG7
SPIDR SPIN1 SPRED1 SPRY1 SPRY4 SPTBN2 SRPX SRSF9 SS18 ST3GAL1 STARD9 STAU1 STC1 STC2 STEAP1 STEEP1 STK39 STX1B STXBP6 SUPT3H SURF6 SYNPO2 TAB3 TAOK2 TASOR
TAT TBX22 TBX3 TCEAL4 TCF4 TCF7L2 TENT5A TEP1 TET2 TEX10 TFAP2B TGFB2 THBS2 TIAM2 TIMP3 TLCD3B TLK1 TMED7 TMEFF2 TMEM132B TMEM161B TMEM18 TMEM201 TMEM219 TMEM263
TMEM62 TMPRSS11E TMTC2 TNRC6A TNRC6B TOX4 TP53 TP53INP2 TPST1 TRABD2B TRAF3 TRIB1 TRIM13 TRIM27 TRIM73 TRPS1 TSEN15 TSPAN4 TSPAN6 TSPAN9 TTC1 TTC34 TYW1 UBE2E2 UBE2V2
UBE2W UBE3D UBE4B UBL3 UBN1 UFL1 ULK4 UNC79 UNCX UNK UPK3B UPP2 USP11 USP28 USP31 USP6 VAMP5 VCAN VGLL4 VIRMA VPREB1 VPS13C VPS41 WASF3 WASHC3
WDR26 WDR35 WDR70 WNK1 WNT4 WNT5A WNT7A WT1 WWOX XKR6 XKR9 XRN2 XXYLT1 YTHDC2 YTHDF3 YWHAB YWHAQ ZBED6 ZBTB22 ZBTB38 ZBTB7B ZBTB7C ZC3H4 ZCCHC13 ZCCHC24
ZCCHC4 ZDHHC15 ZEB2 ZFAT ZFP64 ZIC3 ZNF141 ZNF143 ZNF157 ZNF165 ZNF169 ZNF322 ZNF341 ZNF346 ZNF462 ZNF469 ZNF503 ZNF507 ZNF608 ZNF638 ZNF678 ZNF800 ZRANB1 ZSCAN16 ZSCAN2
ZSWIM6

Gene list: Left arm fat-free mass 23125 raw
